Organism: Homo sapiens
Source: miEAA, miRWalk Diseases mature

microRNAs (3):
- hsa-miR-125b-5p
- hsa-miR-802
- hsa-miR-155-5p

microRNA set: Down Syndrome
